microRNA set: ABTB2
Species: Homo sapiens
Database: miEAA, NPInter mature

microRNAs (1):
hsa-miR-106b-3p
